Organism: Homo sapiens
Source: ChEA3 tissue library, innate immunity
Content: genes co-expressed with the factor in samples of this tissue

Co-expressed genes (300):
GNA13, IQGAP1, EEIG2, ZDHHC7, NR1D2, IL13RA1, KIF13A, MAP3K1, ZFAND5, CD46, FOXN3, AHR, GRK3, ZSWIM6, CAST, DOCK11, SLC25A24, RAB8B, ZZEF1, ZBTB34, WIPF1, RASSF3, ADCY7, KLF3, EFR3A,
ZDHHC20, TRAPPC10, SMCR8, MYO5A, DAPK1, DSC2, HIPK3, TLR4, PLCL2, ATP10D, CD302, TGOLN2, SNX14, SPG11, C9orf72, FAM91A1, CREBL2, ERAP1, AHNAK, SOS2, AGO4, OSBPL11, RAP2B, SGK3, MAN1A1,
RIC1, TMEM127, SNX29, BMP2K, SLC6A6, DOCK2, CYTH1, HECA, CD86, EFCAB14, MINK1, MOB1A, CCNYL1, ARPIN, SDCBP, DPYD, RP11-162P23.2, KHNYN, KLF13, GNAQ, ZBTB38, WASHC5, RAPGEF1, CMTM6, FCHO2,
STAT5B, WASHC4, KIAA0513, CERT1, HGSNAT, SYNJ1, NEU3, VPS54, KLF6, TACC1, GNPTAB, FLII, BLTP3A, PDPK1, PLEC, ENPP4, FBXL3, SGK1, DUSP3, ARRB1, ARHGAP26, ADAMTSL4, FOXJ2, SAMHD1, FOXN2,
ARRB2, AGFG1, SOCS6, SEPTIN10, SPOPL, EMILIN2, RAB10, ELF1, CTSS, PICALM, ATXN1L, SLK, JOSD1, OGDH, HTR7P1, FBXO33, PLEKHA2, SIDT2, SOAT1, DISC1, TGFBR2, MAP3K3, GZF1, PI4K2A, CTSO,
MTHFR, FPR3, RNF217, ZNF185, SLC45A4, FBXL14, UBN1, BICD2, LPIN2, CYFIP1, PARP4, RAB11FIP1, SHTN1, PTPRJ, LRRC63, GOLGA8H, MTMR10, ZDHHC18, RPL7AP64, CAB39, RP11-213G2.1, ZEB2, PTBP3, SLC66A3, PTPRC,
MARVELD1, NFIL3, SLC49A4, FGD6, RNF13, NR4A3, EXOC1, ADAP2, SNX30, ADA2, NRP2, CCR1, TMED5, TADA2B, ITPRIPL2, FBXL5, OTUD1, GNS, EHBP1L1, RASGRP4, SSH1, ATL3, YPEL5, GNAI2, SNX1,
OSBPL1A, KIF16B, WWP1, SEC14L1, NOTCH2, MANBA, MTMR6, FCGR2C, PPFIA1, MACROH2A1, TMEM123, PPFIBP2, C6orf120, COLEC12, IL6ST, KLF4, DNAAF9, GLUL, KDM1B, PLEKHB2, CSGALNACT2, GAB2, MS4A7, TLR5, PTGER4,
YPEL2, NAIP, GLB1, SLC71A2, SLC35D2, MAP3K6, MGAT1, HAVCR2, KDM2B, KCTD12, TXNIP, AGPAT3, SLAIN2, C2, MGAT4A, ARSD, LAMP2, LRRFIP1, LEPROT, ABR, GOLGA8K, SH2B3, SLC46A1, CLIC2, FMNL2,
DENND1A, FOSB, SLC44A1, SWAP70, GPCPD1, IQGAP2, SP3, HACD2, CTNNA1, ARHGAP31, MAP3K2, ASAH1, NCOA4, WDR81, MR1, CREG1, SIRT1, NUFIP2, UAP1L1, GALC, PKD2, LRP1, KIF13B, DNAJC13, ZBTB1,
DMXL2, TAB2, MAP2K4, TTYH2, CEP120, RB1, OSBPL3, TMBIM6, ZNF331, PRKD3, CHUK, ATP7A, CYB5R4, MLLT10, RAD23B, CRYBG1, NEK7, RASA2, HLA-DRA, PPP1R21, LHFPL2, ARHGAP18, ANO6, ARHGEF11, CR1,
CDS1, FZD1, SLFN11, MAN2A1, NCOA2, H6PD, TPP1, MYLIP, NPL, CTBS, AFF1, ACAP2, SPTY2D1, SLC25A43, MITF, DICER1, VPS8, TMEM164, MSR1, ESR1, PHYH, USP32, FPGT, KDM7A, PDCD6IP

Transcription factor: KLF11 (KLF transcription factor 11)
